Organism: Mus musculus
Source: miEAA, TransmiR Transcription factors precursor

microRNAs (2):
- mmu-mir-6965
- mmu-mir-101c

microRNA set: Dnmt3b
